intestinal wall
Homo sapiens, Harmonizome dataset TISSUES Text-mining Tissue Protein Expression Evidence Scores

Set type: tissue
Association: protein-tissue associations from automated text-mining of biomedical literature
Measurement: association by text-mining

Genes (177):
CRP, APOLD1, CD79A, TAC1, LCT, KIT, RAB1A, MPO, SERPING1, IGHV1-2, ALB, CYP3A4, ZNF84, SYP, TPK1, ENO2, PLXDC2, MED15, KLKB1, NPC1L1, CD34, ACADS, ABCB1, SOBP, VIP,
CALCA, GRP, TACR1, TACR2, HOXA4, GCG, IL12A, TNF, ALPG, COLEC10, ALPL, ALPP, SST, GPR17, OR10K2, HBA2, TNS3, IL11, TGFB1, CMAHP, SMUG1, CHGA, CD68, F2RL1, CALB2,
HTR2B, POLG2, NOD2, TRIO, HBA1, GIP, KRT20, TMPRSS15, NPS, KNG1, PPIG, CSN1S1, IFNE, ACE, CLEC12A, CBLIF, PCNA, HTR4, JMJD6, AOC2, MCM6, GIMAP5, MYL6, ARSH, INS,
GCSAM, CTSB, PEA15, RAB25, BRDT, CCK, TREH, SLC39A14, MUC13, F2, IGLV3-10, HTR1D, PTCH1, F8, EDNRB, FERMT1, FTL, CCKAR, PRND, FTH1, RAET1E, PYY, NPY, BBS2, SLC36A1,
OR10R2, DPYS, MYO1A, ACKR5, RIPK3, SAA4, INA, GDNF, FUT8, ICMT, POLB, CD4, REXO2, MACF1, LY75, GM2A, IL1B, MMP2, F3, ELAVL3, LCA10, MAD2L2, ZNF135, NDUFS2, BOC,
THBD, CTSL, KRT7, TMPRSS11D, OR10K1, ACHE, SIX6, SLC25A18, HOXB5, MMP3, TIMP1, ADAM15, JPT1, NTN1, FRY, FHL1, ANTXR1, PARVA, ATF1, IGF1, TP53, HTR1F, SHPK, TJP1, SMURF1,
SLC34A1, NCAM1, FBN1, ATP12A, MMP9, ATP4A, GAL, CNR1, ITGA1, MPIG6B, PDYN, CDH1, ACP3, GAST, HTR1B, RIPK2, HTR2A, B3GAT1, MUC2, IL6, POSTN, MMP1, HMGCR, NF1, DHCR24,
ACTG2, PGRMC1
